# IDEBENONE

Organism: Homo sapiens
Source: DGIdb

Targets (4):
- AR (androgen receptor): DTC
- BAZ2B (bromodomain adjacent to zinc finger domain 2B): DTC
- PPARD (peroxisome proliferator activated receptor delta): DTC
- VDR (vitamin D receptor): DTC
